Cell type: T helper 2(Th2) cell, Blood
Species: Homo sapiens
Database: CellMarker 2.0
Cell Ontology: CL:0000546
Papers: Protection against Staphylococcus aureus bacteremia-induced mortality depends on ILC2s and eosinophils. JCI insight 2019 (PMID 30721149) | Regulatory T Cells as Predictors of Clinical Course in Hospitalised COVID-19 Patients. Frontiers in immunology 2021 (PMID 34925369) | The transcription factor Xrp1 orchestrates both reduced translation and cell competition upon defective ribosome assembly or function. eLife 2022 (PMID 35179490) | Single-cell eQTL analysis of activated T cell subsets reveals activation and cell type-dependent effects of disease-risk variants. Science immunology 2022 (PMID 35213211)
Tissue: Blood
Condition: normal

Marker genes (13):
- CCR4 (C-C motif chemokine receptor 4): experiment (PMID 30721149)
- CCR6 (C-C motif chemokine receptor 6): experiment (PMID 34925369)
- CD4 (CD4 molecule): experiment (PMID 34925369)
- CXCR3 (C-X-C motif chemokine receptor 3): experiment (PMID 34925369)
- eEF1α1: experiment (PMID 35179490)
- EEF2 (eukaryotic translation elongation factor 2): experiment (PMID 35179490)
- eIF2: experiment (PMID 35179490)
- EIF4G1 (eukaryotic translation initiation factor 4 gamma 1): experiment (PMID 35179490)
- EIF5A (eukaryotic translation initiation factor 5A): experiment (PMID 35179490)
- EIF6 (eukaryotic translation initiation factor 6): experiment (PMID 35179490)
- IFIT2 (interferon induced protein with tetratricopeptide repeats 2): experiment (PMID 35213211)
- IFIT3 (interferon induced protein with tetratricopeptide repeats 3): experiment (PMID 35213211)
- TAF1B (TATA-box binding protein associated factor, RNA polymerase I subunit B): experiment (PMID 35179490)
